# structural constituent of postsynaptic specialization

Organism: Canis lupus familiaris
Source: Gene Ontology annotations
Aspect: molecular function
Evidence codes: IEA electronic annotation

The action of a molecule that contributes to the structural integrity of a postsynaptic specialization.

Genes annotated directly (1):
- RAPSN (receptor associated protein of the synapse): enables, IEA

Further genes annotated to more specific terms (5):
- DLG3 (discs large MAGUK scaffold protein 3)
- SHANK1 (SH3 and multiple ankyrin repeat domains 1)
- TANC2 (tetratricopeptide repeat, ankyrin repeat and coiled-coil containing 2)
- SHANK3 (SH3 and multiple ankyrin repeat domains 3)
- DLG1 (discs large MAGUK scaffold protein 1)

Identifier: GO:0098879
Parent terms: is a structural constituent of postsynapse
Child terms with annotated genes: structural constituent of postsynaptic density (5)
